Gene list: chondroitin sulfate biosynthetic process
Species: Homo sapiens
Database: Harmonizome dataset GO Biological Process Annotations 2015
Description: The chemical reactions and pathways resulting in the formation of chondroitin sulfate, any member of a group of 10-60 kDa glycosaminoglycans, widely distributed in cartilage and other mammalian connective tissues, the repeat units of which consist of beta-(1,4)-linked D-glucuronyl beta-(1,3)-N-acetyl-D-galactosamine sulfate. (Gene Ontology, GO_0030206)
Link: http://amigo.geneontology.org/amigo/term/GO:0030206
Set type: biological process

Genes (25):
B3GALT6, BCAN, BGN, CHPF, CHPF2, CHST11, CHST12, CHST13, CHST15, CHST3, CHST7, CHST9, CHSY1, CHSY3, CSGALNACT1, CSGALNACT2, CSPG4, CSPG5, DCN, DSE, NCAN, SLC35D1, VCAN, XYLT1, XYLT2
